Larsen-like syndrome
Homo sapiens, Enrichr library Rare Diseases AutoRIF ARCHS4 Predictions

Set type: genes associated with a disease
Resource: https://amp.pharm.mssm.edu/geneshot/

Genes (200):
ABL1, ACTN1, ACTN4, ADAM33, ADAM9, ADAMTS12, ADAMTS2, ADAMTSL1, ADGRA2, AFAP1, ALDH1L2, APP, ARHGEF17, ATP2B4, BGN, BMP1, C1R, CALD1, CALU, CAVIN1, CCDC80, CCN1, CCN2, CD151, CD248,
CDC42BPB, CDC42EP1, CDH11, CEMIP, CHPF, CHPF2, CKAP4, CLIC4, CLMP, CNOT12, COL11A1, COL12A1, COL14A1, COL16A1, COL1A1, COL1A2, COL3A1, COL4A2, COL5A1, COL5A2, COL6A1, COL6A2, COL6A3, COPZ2, CREB3L1,
CRIM1, CRTAP, CTHRC1, CTIF, CYB5R3, CYTH3, DAB2, DDR2, DKK3, ECE1, EFEMP2, EHD2, ELN, EMILIN1, EVC, EXT1, EXT2, FAM114A1, FBLN2, FBLN5, FBN1, FKBP10, FKBP9, FLNA, FN1,
FRMD6, FSTL1, GALNT10, GAS6, GNG12, GPC1, GPX8, GREM1, HDLBP, HEG1, HTRA1, IGFBP4, IGFBP6, IGFBP7, ISLR, ITGA11, ITGB1, ITGB5, ITGBL1, JCAD, KANK2, KIRREL1, LAMA2, LAMA4, LAMB1,
LAMB2, LAMC1, LASP1, LGALS1, LIMA1, LMNA, LOX, LOXL1, LOXL2, LRP1, LTBP1, LTBP2, MARVELD1, MFGE8, MICAL2, MMP14, MMP2, MRC2, MRGPRF, MXRA5, MXRA8, MYH9, MYL9, MYLK, MYO1C,
MYOF, NBL1, NDST1, NEK7, NFATC4, NFE2L1, NIBAN2, NID1, NID2, NTN4, NUCB1, OSMR, P3H3, PAMR1, PARVA, PCOLCE, PDGFRB, PDLIM7, PLOD1, PLXNB2, POFUT2, POSTN, PRRX1, PRRX2, PTK7,
PXDC1, PXDN, RAB11FIP5, RCN3, RECK, RRAS, RRBP1, SCARF2, SDF4, SEC24D, SEC61A1, SERPINH1, SH3BP4, SH3PXD2A, SHC1, SLC12A4, SLC39A13, SLC39A7, SLIT3, SNX33, SPARC, SSC5D, STC2, SURF4, SYDE1,
TAGLN, TAX1BP3, TEAD1, TGFB1I1, TGFBI, THBS1, THBS2, THY1, TIMP2, TLN1, TPM2, TPM4, TRAM2, TRIO, TSPAN9, TUBB6, TWIST2, VASN, VCL, VEGFC, VGLL3, WDR1, WNT5B, ZC3H7B, ZNF469
